Organism: Homo sapiens
Source: Human Phenotype Ontology gene annotations

Genes with this phenotype in their diseases (52):
- PLEC (plectin): Epidermolysis bullosa simplex with muscular dystrophy (ORPHA:257, very frequent)
- VCP (valosin containing protein): Frontotemporal dementia with motor neuron disease (ORPHA:275872, occasional); Inclusion body myopathy with Paget disease of bone and frontotemporal dementia (ORPHA:52430, occasional); Behavioral variant of frontotemporal dementia (ORPHA:275864, occasional); 1 more
- GRIN1 (glutamate ionotropic receptor NMDA type subunit 1): Bilateral generalized polymicrogyria (ORPHA:208447, frequent)
- GLE1 (GLE1 RNA export mediator): lethal arthrogryposis-anterior horn cell disease syndrome (OMIM:611890)
- SLC9A6 (solute carrier family 9 member A6): Christianson syndrome (OMIM:300243); Christianson syndrome (ORPHA:85278, frequent)
- CSF1R (colony stimulating factor 1 receptor): brain abnormalities, neurodegeneration, and dysosteosclerosis (OMIM:618476); leukoencephalopathy, diffuse hereditary, with spheroids 1 (OMIM:221820)
- CHCHD10 (coiled-coil-helix-coiled-coil-helix domain containing 10): Frontotemporal dementia with motor neuron disease (ORPHA:275872, occasional)
- AMER1 (APC membrane recruitment protein 1): Osteopathia striata-cranial sclerosis syndrome (ORPHA:2780, occasional)
- SMC1A (structural maintenance of chromosomes 1A): Atypical Rett syndrome (ORPHA:3095, frequent)
- ASAH1 (N-acylsphingosine amidohydrolase 1): Farber disease (ORPHA:333, occasional)
- TREM2 (triggering receptor expressed on myeloid cells 2): Behavioral variant of frontotemporal dementia (ORPHA:275864, occasional); Progressive non-fluent aphasia (ORPHA:100070, occasional)
- TARDBP (TAR DNA binding protein): Frontotemporal dementia with motor neuron disease (ORPHA:275872, occasional)
- GABBR2 (gamma-aminobutyric acid type B receptor subunit 2): Atypical Rett syndrome (ORPHA:3095, frequent)
- TBK1 (TANK binding kinase 1): Frontotemporal dementia with motor neuron disease (ORPHA:275872, occasional); frontotemporal dementia and/or amyotrophic lateral sclerosis 4 (OMIM:616439)
- UBE3C (ubiquitin protein ligase E3C): neurodevelopmental disorder with absent speech and movement and behavioral abnormalities (OMIM:620270, 2/3)
- CDKL5 (cyclin dependent kinase like 5): Atypical Rett syndrome (ORPHA:3095, frequent)
- TBP (TATA-box binding protein): spinocerebellar ataxia type 17 (OMIM:607136)
- NTNG1 (netrin G1): Atypical Rett syndrome (ORPHA:3095, frequent)
- HTT (huntingtin): Huntington disease (ORPHA:399, occasional)
- SQSTM1 (sequestosome 1): Frontotemporal dementia with motor neuron disease (ORPHA:275872, occasional); Behavioral variant of frontotemporal dementia (ORPHA:275864, occasional); frontotemporal dementia and/or amyotrophic lateral sclerosis 3 (OMIM:616437)
- PIK3C2A (phosphatidylinositol-4-phosphate 3-kinase catalytic subunit type 2 alpha): Oculoskeletodental syndrome (ORPHA:557003, occasional)
- CTNNB1 (catenin beta 1): Osteopathia striata-cranial sclerosis syndrome (ORPHA:2780, occasional)
- EHMT1 (euchromatic histone lysine methyltransferase 1): Kleefstra syndrome due to 9q34 microdeletion (ORPHA:96147, very frequent)
- GRN (granulin precursor): GRN-related frontotemporal lobar degeneration with Tdp43 inclusions (OMIM:607485); Behavioral variant of frontotemporal dementia (ORPHA:275864, occasional); Progressive non-fluent aphasia (ORPHA:100070, occasional)
- TCF4 (transcription factor 4): Pitt-Hopkins syndrome (ORPHA:2896, very frequent)
- MAPT (microtubule associated protein tau): supranuclear palsy, progressive, 1 (OMIM:601104); Behavioral variant of frontotemporal dementia (ORPHA:275864, occasional); Progressive non-fluent aphasia (ORPHA:100070, occasional)
- FGFR1 (fibroblast growth factor receptor 1): Encephalocraniocutaneous lipomatosis (ORPHA:2396, frequent)
- TMEM106B (transmembrane protein 106B): Behavioral variant of frontotemporal dementia (ORPHA:275864, occasional); Progressive non-fluent aphasia (ORPHA:100070, occasional)
- HNRNPA2B1 (heterogeneous nuclear ribonucleoprotein A2/B1): Inclusion body myopathy with Paget disease of bone and frontotemporal dementia (ORPHA:52430, occasional)
- GRIN2A (glutamate ionotropic receptor NMDA type subunit 2A): Landau-Kleffner syndrome (ORPHA:98818, occasional)
- ACTG1 (actin gamma 1): Baraitser-Winter cerebrofrontofacial syndrome (ORPHA:2995, very frequent)
- SLC19A3 (solute carrier family 19 member 3): biotin-responsive basal ganglia disease (OMIM:607483, 1/2)
- FTL (ferritin light chain): neuroferritinopathy (OMIM:606159)
- PSEN1 (presenilin 1): Behavioral variant of frontotemporal dementia (ORPHA:275864, occasional); Progressive non-fluent aphasia (ORPHA:100070, occasional)
- FUS (FUS DNA/RNA binding protein): Frontotemporal dementia with motor neuron disease (ORPHA:275872, occasional)
- TRANK1 (tetratricopeptide repeat and ankyrin repeat containing 1): Kleine-Levin syndrome (ORPHA:33543, occasional)
- CKAP2L (cytoskeleton associated protein 2L): Filippi syndrome (ORPHA:3255, very frequent)
- SLC2A3 (solute carrier family 2 member 3): Huntington disease (ORPHA:399, occasional)
- NDUFB11 (NADH:ubiquinone oxidoreductase subunit B11): Microphthalmia with linear skin defects syndrome (ORPHA:2556, occasional)
- NDUFA6 (NADH:ubiquinone oxidoreductase subunit A6): mitochondrial complex I deficiency, nuclear type 33 (OMIM:618253)
- CHMP2B (charged multivesicular body protein 2B): frontotemporal dementia and/or amyotrophic lateral sclerosis 7 (OMIM:600795); Behavioral variant of frontotemporal dementia (ORPHA:275864, occasional); Progressive non-fluent aphasia (ORPHA:100070, occasional)
- PRDM8 (PR/SET domain 8): early-onset Lafora body disease (OMIM:616640); PRDM8-related progressive myoclonus epilepsy (ORPHA:324290, occasional)
- HCCS (holocytochrome c synthase): Microphthalmia with linear skin defects syndrome (ORPHA:2556, occasional)
- MECP2 (methyl-CpG binding protein 2): Atypical Rett syndrome (ORPHA:3095, frequent)
- ATP1A3 (ATPase Na+/K+ transporting subunit alpha 3): dystonia 12 (OMIM:128235); Rapid-onset dystonia-parkinsonism (ORPHA:71517, frequent)
- PRPS1 (phosphoribosyl pyrophosphate synthetase 1): Lethal ataxia with deafness and optic atrophy (ORPHA:1187, very frequent)
- ACTB (actin beta): Baraitser-Winter cerebrofrontofacial syndrome (ORPHA:2995, very frequent)
- SMARCA2 (SWI/SNF related BAF chromatin remodeling complex subunit ATPase 2): Nicolaides-Baraitser syndrome (ORPHA:3051, very frequent)
- LRRC7 (leucine rich repeat containing 7): autosomal dominant intellectual developmental disorder 77 (OMIM:621415, 1/1)
- HNRNPA1 (heterogeneous nuclear ribonucleoprotein A1): Inclusion body myopathy with Paget disease of bone and frontotemporal dementia (ORPHA:52430, occasional)
- COX7B (cytochrome c oxidase subunit 7B): Microphthalmia with linear skin defects syndrome (ORPHA:2556, occasional)
- KRAS (KRas proto-oncogene, GTPase): Encephalocraniocutaneous lipomatosis (ORPHA:2396, frequent)

Further genes annotated to more specific terms (1):
AXIN1

Phenotype: Mutism
Complete lack of speech or verbal communication in a person despite attempts to engage in conversation. Mutism as a phenomena assumes the individual has previous capacity for speech and in the pediatric population it assumes that the person is past the age of typical language development.
Identifier: HP:0002300
Synonyms: Inability to speak; Muteness
Parent terms: is a Abnormal speech pattern
Child terms with annotated genes: Selective mutism (2)
